UPK2
Homo sapiens, Harmonizome dataset Pathway Commons Protein-Protein Interactions

uroplakin 2. This gene encodes one of the proteins of the highly conserved urothelium-specific integral membrane proteins of the asymmetric unit membrane which forms urothelium apical plaques in mammals. The asymmetric unit membrane is believed to strengthen the urothelium by preventing cell rupture during bladder distention. The encoded protein is expressed in the peripheral blood of bladder cancer patients with transitional cell carcinomas.[provided by RefSeq, Sep 2009] (NCBI Entrez Gene Database, 7379)

Link: http://www.ncbi.nlm.nih.gov/gene/7379
Set type: interacting protein
Association: protein-protein associations from low-throughput or high-throughput protein-protein interaction data
Measurement: association by data aggregation

Genes (2):
- UBC (ubiquitin C)
- UPK1A (uroplakin 1A)
